ZNF557 (zinc finger protein 557)
Homo sapiens, ChEA3 tissue library, muscle

Content: genes co-expressed with the factor in samples of this tissue

Co-expressed genes (300):
ZNF426 ZNF225 AFG2A TOR1AIP2 ZNF430 ZNF347 ZNF101 ZNF234 ZNF674 GPALPP1 ZNF675 NAPG ZNF440 ZNF490 ZNF506 SHPRH ZNF765 ZNF264 ZNF549 PDE12 ZNF891 PUS7L ZNF527 LRRC57 ZNF766
ZNF562 LRRC74B PLPP2 ZNF665 ALPK1 ZFP14 TYW5 AP3B2 AGO3 SANBR ZNF382 ZNF713 HYKK ZNF780A ZNF26 INTS6 RP11-111M22.2 ZNF283 PEX26 GTF2IP7 PPP5D1P ZNF8 METTL8 NOX5 ZNF429
MRPS17P1 NANOG C2orf81 NOL9 MCM9 SEC14L6 UGT1A1 TSPAN10 ZNF791 ZNF483 ZNF200 SLC35E3 ZNF829 ZNF37A CCDC144BP SMAD2 MTO1 USP8 ANGEL2 GK5 ZNF121 CYP4F8 FAM227A SPN NPFFR1
DISP2 CFAP221 ZNF470 ZNF570 HINFP TRAPPC2 ZNF493 KIR3DX1 ZNF431 ALG9 VTI1A LINC02898 RP11-124L9.2 ZBTB8B GABPB2 ZNF70 KRABD5 CTCFL SLC38A6 HELB KIAA0825 SCART1 LY9 SLC60A2 RP11-9J18.1
THADA SGK3 KIN SSTR2 CA5A CA5B KIF6 C2orf92 TSLIG3C ZBTB25 NWD1 MORN3 CCDC30 USP37 RP5-1000K24.2 SLFN12L TCF23 SCLY SLC25A16 SFXN2 VPS13B ZNF621 INPP5B MCF2L2 ZNF793
PIK3C3 RP11-47I22.4 SPIB RP11-307A17.2 C12orf76 ZNF773 WHAMMP3 SLC1A6 RP11-484L7.2 ZBTB37 FAM221A IKZF3 SPIRE2 RBM28 SLC27A5 ZBTB3 GTPBP10 CATSPER2 POU5F2 HSD17B2 SFT2D2 PRDM5 PDE6A FBXL20 CCDC171
ZKSCAN3 ALG11 ZNF717 CAPS ZNF546 RP11-386I23.1 TSEN2 SLC35A3 NOPCHAP1 CPSF2 MPLKIP BCAS4 FMO5 SPP2 HTRA4 SACK1F CLN5 ZNF736 POLN EXOSC6 ATP6V0A2 ITK EFCAB12 RILPL2 TAF8
SLC35D4 RNFT2 CFAP74 TTC39B RPS6KA5 ZNF660 DNAI4 SPATA6L ERVW-1 RP11-586D19.1 ZNF383 RP5-1063M23.3 SCAI ZNF44 LCLAT1 PDZD7 RAD51D MEIOC ZBTB8A TIGD1 ZNF37BP ZNF667 TCAF2 RPAP2 TBCK
DLEU1 ZNF445 TMEM236 CYP1A2 ZNF585B LINS1 C12orf60 OLA1P3 ANKLE1 ACBD7 SH2D3A PAAF1 FOXL2NB CEP43 ZNF626 HCAR1 AC000367.1 MMS22L THUMPD1 TPH2 GFI1B TTC16 CTB-134H23.3 ADH4 GPR37L1
EFHC1 CRLF3 ZC3H12D CASP10 ZNF280D ZNF268 SHC4 ZNF141 TRPM3 POC1B LCN15 ZFP82 PLEKHD1 ZNF543 CHST12 AVL9 CDKL5 SLC14A2 NUGGC OR7D2 EIF4E CRX ZNF169 ADGRF1 NLRP12
PKD1L2 CEP57L1 NCMAP GPR82 NIBAN3 CASP8 EFCAB5 ATP9B SLC28A2 GLB1L3 CDC20B DDHD1 CRYBB2P1 SNX29P2 GSTO2 C4BPB ACSBG1 CATSPERG TMEM192 MYO15A MRPL42 GDAP2 ZRANB3 CTD-2554C21.2 PGBD2
ZNF814 TMC2 FAM106A RP1-76C18.1 RP11-526A4.1 CCR4 EFCAB11 KLRK1 RP11-551L14.4 ZNF85 FRRS1L ZNF788P AC156455.2 TEX9 SPTLC3 SAG CYP3A5 RP11-646I6.3 ZNF480 ZDHHC15 NEDD4 ATM AC073065.3 EYS RP11-169L17.3
